translation regulator activity
Schizosaccharomyces pombe, Gene Ontology annotations

Any molecular function involved in the regulation of initiation, activation, perpetuation, repression or termination of polypeptide synthesis at the ribosome.

Identifier: GO:0045182
Parent terms: is a molecular_function
Child terms with annotated genes: translation activator activity (11); translation repressor activity (1)
Aspect: molecular function
Evidence codes: IBA biological aspect of ancestor; IEA electronic annotation; IMP mutant phenotype; NAS non-traceable author statement

Genes annotated directly (8):
- byr3 (translational activator, zf-CCHC type zinc finger protein): enables, IBA
- cbp7 (protein Cbp7): enables, IMP PMID:34634819
- cbp8 (protein Cbp8): enables, IMP PMID:34634819
- cpc2 (40S ribosomal protein RACK1): enables, IEA
- mrh5 (RNA helicase): enables, IMP PMID:38499152
- mtf2 (translation protein): enables, IMP PMID:38499152
- ppr4 (translation regulator Ppr4): enables, IMP PMID:38499152
- sls1 (translation factor Sls1): enables, IMP PMID:38499152

Complexes and other annotated entities (2):
- 54S mitochondrial large ribosomal subunit: enables, NAS PMID:18245278
- 37S mitochondrial small ribosomal subunit: enables, NAS PMID:18245278

Further genes annotated to more specific terms (4):
- tac1 (cytochrome C oxidase subunit I translational activator)
- mpd2 (GYF domain protein)
- mpa1 (protein Mpa1)
- ppr10 (protein Ppr10)
